Organism: Homo sapiens
Source: Rat Genome Database Pathway Ontology annotations
Evidence codes: EXP inferred from experiment

Genes annotated directly: EXP from SMPDB (37):
- IMPDH1 (inosine monophosphate dehydrogenase 1)
- XDH (xanthine dehydrogenase)
- NME6 (NME/NM23 nucleoside diphosphate kinase 6)
- PAICS (phosphoribosylaminoimidazole carboxylase and phosphoribosylaminoimidazolesuccinocarboxamide synthase)
- NUDT5 (nudix hydrolase 5)
- AMPD1 (adenosine monophosphate deaminase 1)
- RRM1 (ribonucleotide reductase catalytic subunit M1)
- PPAT (phosphoribosyl pyrophosphate amidotransferase)
- ENTPD5 (ectonucleoside triphosphate diphosphohydrolase 5)
- PDE4D (phosphodiesterase 4D)
- DGUOK (deoxyguanosine kinase)
- TXN (thioredoxin)
- GUK1 (guanylate kinase 1)
- ADSL (adenylosuccinate lyase)
- GUCY1A2 (guanylate cyclase 1 soluble subunit alpha 2)
- PRPS1L1 (phosphoribosyl pyrophosphate synthetase 1 like 1)
- GMPR (guanosine monophosphate reductase)
- ADA (adenosine deaminase)
- PDE10A (phosphodiesterase 10A)
- ATIC (5-aminoimidazole-4-carboxamide ribonucleotide formyltransferase/IMP cyclohydrolase)
- HPRT1 (hypoxanthine phosphoribosyltransferase 1)
- APRT (adenine phosphoribosyltransferase)
- NUDT2 (nudix hydrolase 2)
- ENTPD8 (ectonucleoside triphosphate diphosphohydrolase 8)
- ADSS2 (adenylosuccinate synthase 2)
- ATAD1 (ATPase family AAA domain containing 1)
- ADCY10 (adenylate cyclase 10)
- PNP (purine nucleoside phosphorylase)
- AK1 (adenylate kinase 1)
- RRM2 (ribonucleotide reductase regulatory subunit M2)
- GDA (guanine deaminase)
- GART (phosphoribosylglycinamide formyltransferase, phosphoribosylglycinamide synthetase, phosphoribosylaminoimidazole synthetase)
- ITPA (inosine triphosphatase)
- NT5C2 (5'-nucleotidase, cytosolic II)
- PFAS (phosphoribosylformylglycinamidine synthase)
- GUCY1B1 (guanylate cyclase 1 soluble subunit beta 1)
- GMPS (guanosine monophosphate synthase)

Pathway: AICA-ribosuria pathway
A condition resulting from alterations in the de novo purine biosynthetic pathway and due to defects in the enzyme catalyzing the final steps.
Identifier: PW:0002294
Synonyms: AICAR Transformylase/IMP Cyclohydrloase Deficiency Pathway; AICAR Transformylase Inosine Monophosphate Cyclohydrolase Deficiency Pathway
Parent terms: is a sensory system disease pathway; is a inborn error of metabolism pathway
